# FIP1L1 (factor interacting with PAPOLA and CPSF1) (part 3 of 5)

Organism: Homo sapiens
Source: GTRD 20.06
Method: at least one ChIP-seq meta-cluster of the factor in the promoter, -1000 to +100 bp from the transcription start site

Bound genes, continued:
ENSG00000278144, ENSG00000278819, ENSG00000278822, ENSG00000278865, ENSG00000278922, ENSG00000278928, ENSG00000278952, ENSG00000278953, ENSG00000278982, ENSG00000279044, ENSG00000279048, ENSG00000279063, ENSG00000279069, ENSG00000279073, ENSG00000279075, ENSG00000279114, ENSG00000279126, ENSG00000279140, ENSG00000279198, ENSG00000279212, ENSG00000279220, ENSG00000279227, ENSG00000279243, ENSG00000279253, ENSG00000279257,
ENSG00000279259, ENSG00000279269, ENSG00000279283, ENSG00000279306, ENSG00000279320, ENSG00000279322, ENSG00000279369, ENSG00000279372, ENSG00000279407, ENSG00000279422, ENSG00000279423, ENSG00000279443, ENSG00000279446, ENSG00000279491, ENSG00000279515, ENSG00000279569, ENSG00000279581, ENSG00000279584, ENSG00000279601, ENSG00000279605, ENSG00000279609, ENSG00000279613, ENSG00000279628, ENSG00000279637, ENSG00000279641,
ENSG00000279650, ENSG00000279656, ENSG00000279673, ENSG00000279689, ENSG00000279691, ENSG00000279692, ENSG00000279708, ENSG00000279711, ENSG00000279742, ENSG00000279744, ENSG00000279753, ENSG00000279756, ENSG00000279799, ENSG00000279840, ENSG00000279852, ENSG00000279879, ENSG00000279886, ENSG00000279901, ENSG00000279979, ENSG00000280032, ENSG00000280057, ENSG00000280121, ENSG00000280129, ENSG00000280161, ENSG00000280163,
ENSG00000280177, ENSG00000280186, ENSG00000280187, ENSG00000280233, ENSG00000280277, ENSG00000280287, ENSG00000280302, ENSG00000280303, ENSG00000280331, ENSG00000280357, ENSG00000280367, ENSG00000280406, ENSG00000280407, ENSG00000280414, ENSG00000280417, ENSG00000280426, ENSG00000280440, ENSG00000280530, ENSG00000280571, ENSG00000280607, ENSG00000280717, ENSG00000280734, ENSG00000280890, ENSG00000280893, ENSG00000280987,
ENSG00000281010, ENSG00000281126, ENSG00000281311, ENSG00000281348, ENSG00000281501, ENSG00000281548, ENSG00000281873, ENSG00000282413, ENSG00000282527, ENSG00000282682, ENSG00000282827, ENSG00000282836, ENSG00000282840, ENSG00000282870, ENSG00000282988, ENSG00000282995, ENSG00000282996, ENSG00000283023, ENSG00000283057, ENSG00000283117, ENSG00000283138, ENSG00000283143, ENSG00000283182, ENSG00000283189, ENSG00000283208,
ENSG00000283224, ENSG00000283233, ENSG00000283256, ENSG00000283263, ENSG00000283321, ENSG00000283332, ENSG00000283352, ENSG00000283430, ENSG00000283440, ENSG00000283515, ENSG00000283549, ENSG00000283563, ENSG00000283580, ENSG00000283590, ENSG00000283635, ENTPD1-AS1, ENTPD2, ENTPD3-AS1, ENTPD6, ENTPD7, ENTR1, ENTREP3, EOGT, EOLA2, EOLA2-DT,
EP300, EP300-AS1, EP400, EP400P1, EPAS1, EPB41L2, EPB41L4B, EPB41L5, EPC1, EPC1-AS1, EPC2, EPCAM, EPCIP-AS1, EPDR1, EPHA1, EPHA2, EPHB4, EPHB6, EPHX1, EPHX2, EPHX3, EPM2A, EPM2A-DT, EPM2AIP1, EPN1,
EPO, EPOR, EPRS1, EPS15, EPS15L1, EPS8, EPS8L1, EPS8L2, EPS8L3, ERAL1, ERAP1, ERBB2, ERBB3, ERBIN, ERC1, ERCC1, ERCC2, ERCC4, ERCC5, ERCC6, ERCC6L, ERCC6L2, ERCC6L2-AS1, EREG, ERG28,
ERGIC3, ERI1, ERI2, ERICH1, ERICH6-AS1, ERLEC1, ERLIN1, ERLIN2, ERLN, ERMAP, ERMARD, ERMP1, ERN1, ERN2, ERO1A, ERO1B, ERP29, ERP44, ERRFI1, ERVK3-1, ESAM, ESAM-AS1, ESCO1, ESCO2, ESD,
ESF1, ESPN, ESPNL, ESR2, ESRP2, ESRRA, ESS2, ESYT1, ESYT2, ETAA1, ETF1, ETFA, ETFB, ETFBKMT, ETFDH, ETFRF1, ETHE1, ETNK1, ETNK1-DT, ETNPPL, ETS2, ETV2, ETV3, ETV4, ETV5,
ETV6, EVA1A, EVA1B, EVA1C, EVC, EVI5, EVI5L, EVL, EVPL, EVPLL, EWSR1, EXD1, EXD2, EXD3, EXO1, EXO5, EXOC1, EXOC2, EXOC3, EXOC3L1, EXOC3L4, EXOC5, EXOC7, EXOC8, EXOG,
EXOSC1, EXOSC10, EXOSC3, EXOSC4, EXOSC5, EXOSC6, EXOSC7, EXOSC8, EXOSC9, EXT1, EXT2, EXTL1, EXTL2, EXTL3, EXTL3-AS1, EYA1, EZH1, EZH2, EZR, F10, F12, F2, F2R, F2RL3, F5,
F8, FA2H, FAABTP, FAAH, FAAP100, FAAP20, FAAP24, FABP5P3, FADS1, FADS2, FAF1, FAHD1, FAHD2A, FAIM, FALEC, FAM107B, FAM110A, FAM111A, FAM114A2, FAM117A, FAM117B, FAM120A, FAM120AOS, FAM120B, FAM120C,
FAM131A, FAM131B-AS2, FAM131C, FAM133B, FAM135A, FAM13A, FAM13B, FAM149B1, FAM161A, FAM161B, FAM162A, FAM167A, FAM168A, FAM168B, FAM174A, FAM174A-DT, FAM174C, FAM177B, FAM178B, FAM184A, FAM185A, FAM187A, FAM193A, FAM193B, FAM199X,
FAM209A, FAM20A, FAM20B, FAM216A, FAM217B, FAM219A, FAM219B, FAM220A, FAM222A, FAM222B, FAM227A, FAM227B, FAM228B, FAM229A, FAM234A, FAM234B, FAM241A, FAM241B, FAM24B, FAM32A, FAM3A, FAM3C, FAM43A, FAM43B, FAM47E,
FAM50A, FAM50B, FAM53A, FAM76A, FAM76B, FAM78A, FAM78B, FAM81A, FAM86C2P, FAM86DP, FAM86EP, FAM86FP, FAM89A, FAM8A1, FAN1, FANCA, FANCB, FANCD2, FANCE, FANCG, FANCI, FANCL, FANK1, FAR1, FARP2,
FARS2, FARSA, FAS, FASN, FASTK, FASTKD1, FASTKD4, FASTKD5, FAT1, FAU, FAUP4, FBF1, FBH1, FBL, FBLN2, FBLN7, FBRS, FBXL13, FBXL14, FBXL15, FBXL16, FBXL17, FBXL18, FBXL19, FBXL19-AS1,
FBXL2, FBXL22, FBXL4, FBXL5, FBXL6, FBXL8, FBXL9P, FBXO10, FBXO11, FBXO15, FBXO17, FBXO2, FBXO21, FBXO22, FBXO24, FBXO25, FBXO27, FBXO28, FBXO30, FBXO31, FBXO32, FBXO33, FBXO34, FBXO34-AS1, FBXO36,
FBXO4, FBXO41, FBXO42, FBXO45, FBXO46, FBXO48, FBXO5, FBXO6, FBXO7, FBXO9, FBXW11, FBXW2, FBXW5, FBXW7, FBXW8, FBXW9, FCHO1, FCHO2, FCHSD2, FCSK, FDFT1, FDPS, FDX2, FDXACB1, FECH,
FEM1A, FEM1B, FEN1, FER, FER1L4, FERMT1, FERMT2, FERMT3, FES, FGD4, FGD5-AS1, FGD5P1, FGD6, FGF11, FGF14-AS2, FGF14-IT1, FGF19, FGF9, FGFR1, FGFR3, FGFR3P6, FGFR4, FGFRL1, FGGY, FGR,
FH, FHAD1, FHDC1, FHIP1A, FHIP1A-DT, FHIP1B, FHIT, FHL1P1, FHL2, FHOD1, FIBCD1, FIBP, FICD, FIGN, FIGNL1, FIRRE, FIRRM, FIS1, FITM2, FIZ1, FJX1, FKBP10, FKBP15, FKBP1A, FKBP2,
FKBP4, FKBP8, FKBP9, FKBPL, FKRP, FKTN, FKTN-AS1, FLAD1, FLCN, FLG-AS1, FLJ13224, FLJ30679, FLJ33534, FLJ38576, FLNA, FLNC-AS1, FLOT1, FLT3, FLT3LG, FLVCR1, FLVCR1-DT, FLVCR2, FLYWCH1, FLYWCH2, FMC1,
FMC1-LUC7L2, FMNL3, FMO5, FMR1, FMR1-AS1, FN1, FN3K, FNBP1, FNDC1, FNDC10, FNDC11, FNDC3B, FNIP1, FNIP2, FNTA, FO704657.1, FOCAD, FOCAD-AS1, FOS, FOSB, FOSL2, FOXA1, FOXA2, FOXA3, FOXD1,
FOXD3, FOXD3-AS1, FOXH1, FOXJ1, FOXJ2, FOXJ3, FOXK2, FOXL1, FOXL2NB, FOXM1, FOXN2, FOXN3, FOXN3-AS1, FOXO1B, FOXO3, FOXP1, FOXP4, FOXP4-AS1, FOXRED1, FOXRED2, FPGS, FPGT, FPGT-TNNI3K, FRA10AC1, FRAS1,
FRAT1, FRAT2, FREM1, FREY1, FRG1, FRG1-DT, FRG1BP, FRG1CP, FRG1HP, FRMD4B, FRMD5, FRMD6, FRMD6-AS1, FRMD8, FRMPD2, FRS2, FRS3, FRY, FSAF1, FSCN1, FSD1, FSD1L, FSIP1, FSIP2, FST,
FSTL3, FTCD, FTCDNL1, FTH1, FTO, FTSJ1, FTSJ3, FUBP1, FUBP3, FUCA2, FUNDC2, FUOM, FURIN, FUS, FUT5, FUT8, FUZ, FXN, FXR1, FXR2, FXYD2, FXYD5, FXYD6-AS1, FYCO1, FYN,
FYRD1, FYTTD1, FZD1, FZD4, FZD4-DT, FZD5, FZD7, FZD8, FZD9, FZR1, G2E3, G3BP1, G3BP2, G6PC3, G6PD, GAA, GAB1, GAB2, GABARAP, GABARAPL1, GABARAPL2, GABBR1, GABBR2, GABPA, GABPB1,
GABPB2, GABRA6, GABRB3, GABRE, GABRR2, GAD1, GADD45A, GADD45B, GADD45G, GADD45GIP1, GAK, GALC, GALE, GALK1, GALK2, GALNS, GALNT1, GALNT10, GALNT11, GALNT2, GALNT4, GALNT7, GALNT7-DT, GALT, GAMT,
GAN, GANAB, GANC, GAPDH, GAPVD1, GAREM2, GARIN5A, GARNL3, GARRE1, GARS1, GART, GAS2, GAS2L1, GAS2L3, GAS5, GASK1B, GASK1B-AS1, GAST, GATA2, GATA3, GATA3-AS1, GATA4, GATA5, GATA6, GATA6-AS1,
GATAD1, GATAD2A, GATAD2B, GATB, GATC, GATD1, GATD1-DT, GATD3, GATM, GBA1, GBA1LP, GBA2, GBF1, GBGT1, GBX1, GCA, GCAT, GCC1, GCC2, GCC2-AS1, GCFC2, GCGR, GCH1, GCHFR, GCK,
GCLC, GCLM, GCN1, GCNT2, GCNT3, GCSAML, GCSH, GDAP1, GDAP2, GDE1, GDF15, GDF5, GDF7, GDF9, GDI1, GDI2, GDPD1, GDPD5, GDPGP1, GEMIN2, GEMIN4, GEMIN5, GEMIN6, GEMIN7, GEMIN8,
GEN1, GET1, GET3, GET4, GFAP, GFER, GFI1, GFI1B, GFM1, GFM2, GFOD1, GFOD2, GFOD3P, GFPT1, GFPT2, GFUS, GFY, GGA1, GGA2, GGA3, GGACT, GGCT, GGCTP1, GGCX, GGH,
GGNBP2, GGPS1, GGT7, GH1, GHDC, GHET1, GHITM, GID4, GID8, GIGYF2, GIHCG, GIMAP6, GINM1, GINS1, GINS2, GINS3, GINS4, GIPC1, GIPC2, GIPR, GIT1, GIT2, GJC1, GJC2, GK,
GK5, GKAP1, GLB1, GLB1L, GLB1L3, GLCCI1, GLCE, GLE1, GLG1, GLI1, GLI4, GLIPR1, GLIS1, GLIS2, GLMP, GLO1, GLOD4, GLRA3, GLRX, GLRX2, GLRX3, GLRX5, GLS, GLS2, GLT8D1,
GLT8D2, GLTC1, GLTPD2, GLUD1, GLUD1P2, GLUD1P3, GLUD2, GLUL, GLYCTK, GLYR1, GMCL1, GMDS, GMDS-DT, GMEB1, GMEB2, GMFB, GMIP, GMNN, GMPPA, GMPPB, GNA12, GNA13, GNAI2, GNAI3, GNAL,
GNAO1, GNAO1-DT, GNAS, GNAZ, GNB1, GNB1-DT, GNB1L, GNB2, GNB4, GNE, GNG4, GNG7, GNL1, GNL2, GNL3, GNMT, GNPAT, GNPDA1, GNPDA2, GNPTAB, GNPTG, GNRHR2, GNS, GOLGA1, GOLGA2,
GOLGA3, GOLGA4, GOLGA5, GOLGA8A, GOLGA8B, GOLGB1, GOLM2, GOLPH3, GOLT1B, GON7, GOPC, GORAB, GORAB-AS1, GORASP1, GORASP2, GOSR1, GOSR2, GOT1, GOT1-DT, GOT2, GPAA1, GPAM, GPANK1, GPAT4, GPATCH8,
GPBP1, GPBP1L1, GPC1, GPC1-AS1, GPC2, GPC5, GPCPD1, GPD1L, GPD2, GPER1, GPHN, GPI, GPN2, GPN3, GPNMB, GPR107, GPR108, GPR132, GPR137, GPR137B, GPR137C, GPR139, GPR146, GPR157, GPR160,
GPR17, GPR176, GPR176-DT, GPR199P, GPR3, GPR35, GPR37, GPR37L1, GPR39, GPR63, GPR68, GPR83, GPR85, GPRC5A, GPRC5B, GPRC5C, GPRC5D-AS1, GPRIN1, GPS1, GPS2, GPSM1, GPSM2, GPSM3, GPT, GPT2,
GPX1, GPX2, GPX3, GPX4, GRAMD1A, GRAMD1B, GRAMD1C, GRAMD2A, GRB2, GRB7, GRHL1, GRHL3, GRHPR, GRIFIN, GRIK4, GRIN1, GRIN2C, GRIN3B, GRINA, GRIPAP1, GRK1, GRK2, GRK3-AS1, GRK4, GRK5,
GRK6, GRM1, GRM8, GRPEL1, GRPEL2, GRSF1, GRWD1, GSAP, GSC2, GSDMA, GSDMB, GSDMD, GSDME, GSE1, GSG1L, GSK3A, GSK3B, GSK3B-DT, GSN, GSPT1, GSR, GSS, GSTA4, GSTCD, GSTK1,
GSTM2, GSTO1, GSTO2, GSTP1, GSTZ1, GTF2A1, GTF2A1-AS1, GTF2A2, GTF2B, GTF2E2, GTF2F1, GTF2H1, GTF2H2C, GTF2H3, GTF2H4, GTF2H5, GTF2I, GTF2IP12, GTF2IP4, GTF2IRD1P1, GTF2IRD2B, GTF3A, GTF3C1, GTF3C2, GTF3C2-AS2,
GTF3C3, GTF3C4, GTF3C5, GTF3C6, GTPBP1, GTPBP2, GTPBP3, GTPBP4, GTPBP6, GTPBP8, GTSE1, GTSE1-DT, GUCD1, GUF1, GUK1, GULP1, GUSB, GUSBP1, GUSBP11, GUSBP2, GUSBP5, GVQW3, GXYLT1, GYG1, GYPC,
GYS1, GZF1, GZMM, H1-10, H1-2, H1-4, H1-5, H1-9P, H2AC11, H2AC12, H2AC13, H2AC14, H2AC15, H2AC16, H2AC17, H2AC20, H2AC21, H2AC25, H2AC4, H2AC6, H2AC7, H2AC8, H2AC9P, H2AJ, H2AX,
H2AZ1, H2AZ2-DT, H2BC11, H2BC12, H2BC13, H2BC15, H2BC17, H2BC18, H2BC21, H2BC26, H2BC4, H2BC5, H2BC6, H2BC7, H2BC8, H2BC9, H3-3A, H3-3B, H3C10, H3C12, H3C4, H3C6, H3C7, H3C9P, H4C1,
H4C11, H4C12, H4C16, H4C2, H4C4, H4C8, H6PD, HACD1, HACD2, HACD3, HACE1, HACL1, HACL2, HADH, HADHA, HADHB, HAGH, HAGHL, HAGLR, HAL, HAMP, HAPLN2, HAPLN3, HAPSTR1, HAR1B,
HARBI1, HARS1, HARS2, HAS3, HASPIN, HAT1, HAUS2, HAUS3, HAUS4, HAUS5, HAUS5-DT, HAUS6, HAUS8, HAVCR2, HBP1, HBQ1, HBS1L, HCCS, HCCS-DT, HCFC1, HCFC1R1, HCFC2, HCG18, HCG20, HCG25,
HCG27, HCG9, HCN2, HCN3, HCP5, HCRTR1, HDAC1, HDAC10, HDAC11, HDAC11-AS1, HDAC2, HDAC3, HDAC4, HDAC4-AS1, HDAC5, HDAC6, HDC, HDDC3, HDGF, HDGFL3, HDHD2, HDHD3, HDLBP, HEATR1, HEATR5A,
HEATR5A-DT, HEATR6, HEBP1, HEBP2, HECA, HECTD1, HECTD2, HECTD3, HECTD4, HECW1, HELB, HELQ, HELZ, HELZ2, HEMK1, HEMK2, HEPACAM, HERC1, HERC2, HERC3, HERC4, HERPUD1, HERPUD2, HERPUD2-AS1, HES1,
HES4, HES6, HEXA, HEXA-AS1, HEXB, HEXD, HEXIM1, HEXIM2, HEXIM2-AS2, HEY1, HEYL, HGFAC, HGH1, HGS, HGSNAT, HHEX, HIBADH, HIBCH, HIC1, HID1, HIF1A-AS3, HIGD1A, HIGD2A, HIGD2B, HIKESHI,
HILPDA, HILPDA-AS1, HINFP, HINT1, HINT2, HINT3, HIP1, HIPK1, HIPK1-AS1, HIPK2, HIRA, HIRIP3, HIVEP1, HIVEP2, HJURP, HK1, HK2, HK2-DT, HLA-B, HLA-C, HLA-DMA, HLA-F-AS1, HLCS-AS1, HLF, HLTF,
HLTF-AS1, HM13, HM13-IT1, HMBS, HMCES, HMCN2, HMG20A, HMG20B, HMGA1, HMGA2, HMGB1, HMGB2, HMGB3P22, HMGCR, HMGCS1, HMGN1, HMGN2, HMGN4, HMGXB3, HMGXB4, HMMR, HMOX2, HMX3, HNF1A, HNF1A-AS1,
HNF4A-AS1, HNF4G, HNMT, HNRNPA0, HNRNPA1, HNRNPA2B1, HNRNPA3, HNRNPAB, HNRNPC, HNRNPD, HNRNPDL, HNRNPF, HNRNPH1, HNRNPH3, HNRNPK, HNRNPL, HNRNPLL, HNRNPM, HNRNPR, HNRNPU, HNRNPUL1, HNRNPUL2, HNRNPUL2-BSCL2, HOGA1, HOMER3,
HOMEZ, HOOK2, HOOK3, HOXA3, HOXA4, HOXA5, HOXB-AS1, HOXB2, HOXB3, HOXC-AS1, HOXC10, HOXC5, HOXC6, HOXC9, HOXD1, HOXD10, HOXD3, HP1BP3, HPCA, HPCAL1, HPF1, HPN, HPRT1, HPS1, HPS3,
HPS4, HPS5, HPS6, HR, HRAS, HRCT1, HROB, HS1BP3, HS1BP3-IT1, HS2ST1, HS3ST2, HS3ST3A1, HS6ST1, HSBP1L1, HSCB, HSD11B1L, HSD17B1-AS1, HSD17B11, HSD17B12, HSD17B4, HSD17B6, HSD17B7, HSD17B8, HSD3B7, HSDL1,
HSDL2, HSF1, HSF2, HSF2BP, HSF4, HSF5, HSP90AA1, HSP90AB1, HSP90B1, HSPA13, HSPA14, HSPA1A, HSPA1B, HSPA1L, HSPA2-AS1, HSPA4, HSPA4L, HSPA5-DT, HSPA6, HSPA8, HSPA9, HSPB1, HSPB6, HSPB7, HSPB8,
HSPB9, HSPBAP1, HSPD1, HSPE1, HSPE1-MOB4, HSPG2, HTATIP2, HTATSF1, HTD2, HTR5A, HTR7P1, HTRA2, HTT, HTT-AS, HUNK, HUS1, HUWE1, HVCN1, HYAL1, HYAL2, HYAL3, HYCC1, HYCC2, HYKK, HYLS1,
HYMAI, HYOU1, HYPK, IAH1, IARS1, IBA57, IBA57-DT, IBTK, ICA1, ICA1L, ICAM1, ICAM3, ICAM4, ICAM4-AS1, ICAM5, ICE1, ICE2, ICMT-DT, ID1, ID2, ID2-AS1, ID3, IDE, IDH1, IDH1-AS1,
IDH3A, IDH3B, IDH3G, IDI1, IDNK, IDS, IDUA, IER2, IER5, IER5L, IFFO1, IFFO2, IFI27L1, IFI35, IFIH1, IFIT1, IFITM1, IFNAR1, IFRD1, IFRD2, IFT122, IFT140, IFT172, IFT20, IFT25,
IFT38, IFT46, IFT52, IFT54, IFT56, IFT70A, IFT74, IFT80, IFT88, IGBP1, IGDCC3, IGF1R, IGF2, IGF2BP1, IGF2BP2, IGF2BP3, IGF2R, IGFBP1, IGFBP6, IGFL4, IGFLR1, IGHMBP2, IGLV1-40, IGLV1-47, IGLVV-66,
IGSF11, IGSF3, IGSF8, IGSF9, IK, IKBIP, IKBKG, IKZF1, IKZF2, IKZF3, IKZF4, IKZF5, IL10RA, IL10RB, IL11, IL12A, IL12A-AS1, IL13, IL13RA1, IL15RA, IL17D, IL17RB, IL17RC, IL17RD, IL18R1,
IL1R1, IL1R1-AS1, IL1RAP, IL23A, IL34, IL40, IL4I1, IL4R, IL5, IL5RA, IL6R, IL6ST, IL6ST-DT, IL7, ILDR1, ILDR2, ILF3, ILF3-DT, ILK, ILRUN, ILRUN-AS1, IMMP1L, IMMP2L, IMMT, IMP4,
IMPA1, IMPA2, IMPACT, IMPDH1P10, IMPDH2, INAFM1, ING1, ING2, ING2-DT, ING3, ING5, INHA, INHBA, INHBC, INHBE, INIP, INKA1, INKA2, INKA2-AS1, INO80, INO80B, INO80B-WBP1, INO80C, INO80E, INPP4A,
INPP5A, INPP5B, INPP5D, INPP5E, INPP5F, INPP5K, INPPL1, INSIG2, INSM2, INTS1, INTS10, INTS11, INTS12, INTS14, INTS2, INTS4, INTS5, INTS6, INTS6-AS1, INTS6L, INTS6L-AS1, INTS7, INTU, IP6K1, IP6K2,
IPMK, IPO11, IPO13, IPO4, IPO5, IPO7, IPO8, IPO9, IPO9-AS1, IPPK, IQANK1, IQCB1, IQCC, IQCE, IQCH, IQCH-AS1, IQCK, IQCN, IQGAP2, IQGAP3, IQSEC1, IQSEC3P3, IQUB, IRAG1-AS1, IRAK2,
IREB2, IRF1, IRF2, IRF2-DT, IRF2BP1, IRF2BP2, IRF2BPL, IRF3, IRF5, IRF7, IRF9, IRGQ, IRS2, IRX5, ISCA1, ISCA2, ISCU, ISG15, ISG20, ISG20L2, ISL1, ISL2, ISLR2, ISM1, ISOC1,
ISOC2, IST1, ISY1, ISY1-RAB43, ISYNA1, ITCH, ITFG2, ITFG2-AS1, ITGA1, ITGA2, ITGA2B, ITGA3, ITGA5, ITGA9-AS1, ITGAE, ITGAL, ITGAV, ITGB1, ITGB1-DT, ITGB1BP1, ITGB1BP2, ITGB2, ITGB3BP, ITGB4, ITGB5,
ITGB7, ITIH2, ITIH5, ITK, ITPA, ITPKA, ITPKC, ITPR1, ITPR1-DT, ITPR2, ITPRID2, ITPRIP, ITPRIPL1, ITPRIPL2, ITSN2, IVNS1ABP, IWS1, IZUMO1, IZUMO4, JADE1, JADE2, JAG1, JAG2, JAGN1, JAK1,
JAK2, JAK3, JAM3, JARID2, JARID2-AS1, JKAMP, JMJD1C, JMJD4, JMJD6, JMJD7, JMJD7-PLA2G4B, JMJD8, JMY, JOSD1, JOSD2, JPH1, JPH4, JPT1, JPT2, JPX, JRK, JSRP1, JTB, JTB-DT, JUN,
JUND, JUP, KANK1, KANK2, KANK3, KANSL1, KANSL1-AS1, KANSL1L, KANSL2, KANSL3, KARS1, KARS1P2, KASH5, KAT14, KAT2A, KAT2B, KAT5, KAT6A, KAT6B, KAT7, KAT8, KATNA1, KATNAL1, KATNAL2, KATNB1,
KATNBL1, KATNIP, KAZALD1, KAZN, KBTBD11-OT1, KBTBD13, KBTBD2, KBTBD3, KBTBD4, KBTBD6, KBTBD6-DT, KBTBD7, KCMF1, KCNAB2, KCNB1, KCNC3, KCNC4, KCNC4-DT, KCNF1, KCNG3, KCNH1, KCNH2, KCNH6, KCNIP2, KCNIP2-AS1,
KCNIP3, KCNJ10, KCNJ11, KCNJ18, KCNJ4, KCNK1, KCNK5, KCNK6, KCNK7, KCNMB4, KCNN4, KCNQ1OT1, KCNQ2, KCNQ4, KCNT1, KCP, KCTD1, KCTD10, KCTD11, KCTD13, KCTD14, KCTD15, KCTD16, KCTD18, KCTD19,
KCTD2, KCTD20, KCTD21, KCTD21-AS1, KCTD3, KCTD5, KCTD6, KCTD7, KCTD9, KDELR1, KDELR3, KDF1, KDM1A, KDM1B, KDM2A, KDM2B, KDM3A, KDM3B, KDM4A, KDM4B, KDM4C, KDM4D, KDM5A, KDM5B, KDM5C,
KDM6A, KDM6B, KDM7A, KDM7A-DT, KDM8, KDSR, KDSR-DT, KEAP1, KGD4, KHDC1, KHDC1-AS1, KHDC4, KHDRBS1, KHDRBS3, KHK, KHNYN, KHSRP, KIAA0040, KIAA0232, KIAA0319, KIAA0319L, KIAA0586, KIAA0753, KIAA0930, KIAA1143,
KIAA1191, KIAA1217, KIAA1328, KIAA1586, KIAA1671, KIAA1755, KIAA1958, KIAA2013, KIAA2013P1, KICS2, KIDINS220, KIF11, KIF13A, KIF13B, KIF14, KIF15, KIF16B, KIF17, KIF18A, KIF18B, KIF1B, KIF20B, KIF21A, KIF22, KIF23,
KIF23-AS1, KIF25, KIF27, KIF2A, KIF2C, KIF3A, KIF4A, KIF5B, KIF9, KIFAP3, KIFBP, KIFC1, KIFC2, KIFC3, KIN, KISS1R, KITLG, KIZ, KLC1, KLC2, KLC3, KLC4, KLF10, KLF11, KLF13,
KLF16, KLF3, KLF4, KLF6, KLF7, KLHDC1, KLHDC10, KLHDC2, KLHDC3, KLHDC4, KLHDC8B, KLHDC9, KLHL11, KLHL12, KLHL17, KLHL18, KLHL2, KLHL20, KLHL21, KLHL22, KLHL24, KLHL26, KLHL27, KLHL32, KLHL35,
KLHL36, KLHL41, KLHL42, KLHL7, KLHL9, KLLN, KLRG1, KMT2A, KMT2B, KMT2C, KMT2D, KMT2E, KMT5A, KMT5B, KMT5C, KNL1, KNOP1, KNSTRN, KNTC1, KPNA1, KPNA2, KPNA3, KPNA4, KPNA5, KPNA6,
KPNA7, KPNB1, KPNB1-DT, KPTN, KRABD2, KRABD3, KRABD4, KRABD5, KRAS, KRCC1, KREMEN2, KRI1, KRIT1, KRR1, KRT15, KRT18, KRT24, KRT74, KRT8, KRT8P46, KRTAP16-1, KRTCAP2, KRTCAP3, KSR1, KSR2,
KTN1, KTN1-AS1, KXD1, KYAT1, KYAT3, L2HGDH, L3HYPDH, L3MBTL1, L3MBTL3, L3MBTL4, LACTB, LACTB2, LACTB2-AS1, LAD1, LAMA2, LAMA3, LAMA5, LAMB1, LAMB2, LAMC1, LAMC3, LAMP1, LAMP3, LAMTOR1, LAMTOR2,
LAMTOR4, LAMTOR5, LAMTOR5-AS1, LANCL2, LAP3, LARGE1-AS1, LARGE2, LARP1, LARP1B, LARP4, LARP4B, LARP4B-DT, LARP7, LARS1, LARS2, LASP1, LATS2, LAYN, LBHD1, LBR, LBX2, LBX2-AS1, LCA5, LCA5L, LCAT,
LCDR, LCE3A, LCLAT1, LCMT1, LCMT1-AS1, LCMT2, LCN2, LCN8, LCOR, LCORL, LDAH, LDB1, LDHA, LDHD, LDLR, LDLRAD4, LEF1, LEF1-AS1, LEFTY1, LEFTY2, LEKR1, LEMD1, LEMD2, LEMD3, LENG8,
LENG8-AS1, LENG9, LEO1, LEPR, LEPROT, LEPROTL1, LETM1, LETM2, LETMD1, LFNG, LGALS1, LGALS3BP, LGALS8, LGI4, LGMN, LGR4, LGR5, LHB, LHFPL2, LHFPL5, LHPP, LHX3, LHX4, LHX6, LHX9,
LIAS, LIAT1, LIF, LIF-AS2, LIFR, LIFR-AS1, LIG1, LIG3, LIG4, LIMA1, LIMD1, LIMD2, LIME1, LIMK1, LIMK2, LIMS1, LIMS2, LIN28B-AS1, LIN37, LIN52, LIN54, LIN7B, LIN7C, LIN9, LINC-PINT,
LINC00106, LINC00112, LINC00200, LINC00240, LINC00242, LINC00261, LINC00327, LINC00339, LINC00355, LINC00466, LINC00467, LINC00471, LINC00479, LINC00485, LINC00504, LINC00513, LINC00559, LINC00570, LINC00574, LINC00620, LINC00629, LINC00652, LINC00654, LINC00656, LINC00662,
LINC00667, LINC00680, LINC00689, LINC00690, LINC00846, LINC00853, LINC00857, LINC00881, LINC00885, LINC00886, LINC00910, LINC00933, LINC00957, LINC01011, LINC01012, LINC01089, LINC01115, LINC01116, LINC01126, LINC01128, LINC01134, LINC01140, LINC01145, LINC01169, LINC01191,
LINC01194, LINC01229, LINC01260, LINC01270, LINC01271, LINC01273, LINC01276, LINC01285, LINC01287, LINC01315, LINC01347, LINC01409, LINC01431, LINC01455, LINC01485, LINC01503, LINC01547, LINC01549, LINC01550, LINC01558, LINC01569, LINC01572, LINC01600, LINC01607, LINC01635,
LINC01637, LINC01665, LINC01686, LINC01703, LINC01767, LINC01770, LINC01775, LINC01778, LINC01779, LINC01800, LINC01843, LINC01844, LINC01852, LINC01962, LINC01970, LINC01979, LINC02018, LINC02028, LINC02043, LINC02139, LINC02175, LINC02179, LINC02226, LINC02236, LINC02280,
LINC02288, LINC02352, LINC02356, LINC02453, LINC02482, LINC02525, LINC02569, LINC02583, LINC02593, LINC02609, LINC02613, LINC02614, LINC02709, LINC02722, LINC02724, LINC02739, LINC02747, LINC02762, LINC02766, LINC02777, LINC02798, LINC02846, LINC02882, LINC02897, LINC02901,
LINC02908, LINC02950, LINC02971, LINC02980, LINC02981, LINC02985, LINC02987, LINC03009, LINC03011, LINC03014, LINC03015, LINC03048, LINC03062, LINC03064, LINC03143, LINGO1, LINS1, LIPA, LIPE, LIPT1, LIPT2, LIPT2-AS1, LITAFD, LITATS1, LIX1L,
LL0XNC01-250H12.3, LLGL2, LLPH, LLPH-DT, LMAN2, LMAN2L, LMBR1, LMF1, LMF2, LMLN, LMNA, LMNB1, LMNB1-DT, LMNB2, LMNTD2, LMNTD2-AS1, LMO1, LMO2, LMO4, LMO7, LMO7-AS1, LMTK1, LMTK2, LNC-LBCS, LNCATV,
LNCOC1, LNCTAM34A, LNP1, LNPEP, LNPK, LNX2, LOC100128079, LOC100130357, LOC100130612, LOC100287808, LOC100289230, LOC100419928, LOC100505942, LOC100506235, LOC100507250, LOC100652758, LOC100996437, LOC100996660, LOC101926907, LOC101926948, LOC101927018, LOC101927572, LOC101927609, LOC101927687, LOC101927702,
LOC101927793, LOC101927993, LOC101928295, LOC101928525, LOC101928844, LOC101929270, LOC101929372, LOC101929408, LOC101929488, LOC101929536, LOC101929566, LOC101929609, LOC101929657, LOC102723324, LOC102724023, LOC102724087, LOC105274304, LOC105369167, LOC105369595, LOC105369728, LOC105369885, LOC105370047, LOC105370103, LOC105370455, LOC105370532,
LOC105370645, LOC105370777, LOC105370792, LOC105370921, LOC105371062, LOC105371083, LOC105371240, LOC105371430, LOC105371762, LOC105371899, LOC105372165, LOC105372295, LOC105372430, LOC105372480, LOC105372705, LOC105373974, LOC105374655, LOC105374796, LOC105375303, LOC105375614, LOC105377155, LOC105377329, LOC105378044, LOC107984399, LOC107984643,
LOC107984851, LOC107984948, LOC107985532, LOC107986277, LOC115308161, LOC122455340, LOC122526780, LOC124900193, LOC124900217, LOC124900275, LOC124900324, LOC124900339, LOC124900372, LOC124900375, LOC124900380, LOC124901355, LOC124901405, LOC124901449, LOC124902280, LOC124902453, LOC124902723, LOC124902769, LOC124902824, LOC124903031, LOC124903416,
LOC124903629, LOC124903667, LOC124904039, LOC124904072, LOC124904411, LOC124904522, LOC124904535, LOC124904542, LOC124904642, LOC124904695, LOC124904795, LOC124904890, LOC124904917, LOC124905134, LOC124906148, LOC124906209, LOC124906712, LOC124906892, LOC124907725, LOC124907890, LOC127814295, LOC284788, LOC375196, LOC388282, LOC400622,
LOC442497, LOC729732, LOC730668, LOH12CR2, LONP1, LONP2, LONRF1, LONRF3, LOX, LOXL1-AS1, LOXL2, LOXL3, LPAR6, LPCAT1, LPCAT3, LPCAT4, LPIN1, LPIN2, LPIN3, LPP, LPXN, LRAT, LRATD1, LRATD2, LRBA,
LRCH3, LRCH4, LRFN2, LRFN4, LRGUK, LRIF1, LRIG2, LRIG2-DT, LRMDA, LRP1, LRP10, LRP11, LRP12, LRP2, LRP2BP, LRP3, LRP4-AS1, LRP5, LRP6, LRPAP1, LRPPRC, LRR1, LRRC1, LRRC14, LRRC20,
LRRC23, LRRC24, LRRC27, LRRC28, LRRC32, LRRC36, LRRC37A3, LRRC37A6P, LRRC37B, LRRC40, LRRC41, LRRC42, LRRC43, LRRC45, LRRC46, LRRC47, LRRC49, LRRC57, LRRC59, LRRC61, LRRC7, LRRC71, LRRC73, LRRC74B, LRRC75A,
LRRC75B, LRRC78P, LRRC8A, LRRC8B, LRRC8C, LRRC8C-DT, LRRC8D, LRRC8E, LRRC9, LRRCC1, LRRD1, LRRFIP1, LRRFIP2, LRRIQ3, LRRK1, LRRK2, LRSAM1, LSG1, LSM10, LSM11, LSM12, LSM14A, LSM14B, LSM2, LSM4,
LSM5, LSM6, LSM7, LSM8, LSP1, LSR, LSS, LTAP1, LTB4R2, LTBP1, LTBP2, LTBP3, LTBP4, LTBR, LTC4S, LTN1, LTO1, LUC7L, LUC7L2, LUC7L3, LURAP1, LURAP1L, LUZP1, LY6E, LY6G5C,
LY6S-AS1, LYAR, LYL1, LYN, LYNX1, LYPD5, LYPD6, LYPLA1, LYPLA2, LYPLAL1, LYRM1, LYRM2, LYRM4, LYRM9, LYSMD1, LYSMD2, LYSMD3, LYSMD4, LYST, LZIC, LZTFL1, LZTR1, LZTS2, LZTS3, M6PR,
MACF1, MACIR, MACO1, MACROD1, MACROH2A1, MACROH2A2, MAD1L1, MAD2L1, MAD2L1BP, MAD2L2, MADCAM1, MADD, MAEA, MAEL, MAF, MAF1, MAFA, MAFB, MAFF, MAFG, MAFK, MAFTRR, MAG, MAGED2, MAGI1,
MAGI1-IT1, MAGI2, MAGI2-AS3, MAGI3, MAGIX, MAGOH, MAGOH-DT, MAIP1, MAK, MAK16, MALAT1, MALSU1, MALT1, MAMDC4, MAML1, MAML3, MAMSTR, MAN1A1, MAN1A2, MAN1B1, MAN1B1-DT, MAN1C1, MAN2A1, MAN2A2, MAN2B1,
MAN2C1, MANBA, MANBAL, MANEA, MANEA-DT, MANEAL, MANF, MAOA, MAP1A, MAP1B, MAP1LC3A, MAP1LC3B, MAP1LC3B2, MAP1S, MAP2, MAP2K1, MAP2K2, MAP2K3, MAP2K4, MAP2K5, MAP2K5-DT, MAP2K7, MAP3K1, MAP3K10, MAP3K11,
MAP3K12, MAP3K14, MAP3K2, MAP3K2-DT, MAP3K20, MAP3K3, MAP3K4, MAP3K4-AS1, MAP3K5, MAP3K6, MAP3K7, MAP3K8, MAP3K9, MAP3K9-DT, MAP4, MAP4K1, MAP4K1-AS1, MAP4K2, MAP4K3, MAP4K3-DT, MAP4K4, MAP4K5, MAP6, MAP7D1, MAP7D3,
MAPDA, MAPK1, MAPK10, MAPK11, MAPK12, MAPK14, MAPK15, MAPK1IP1L, MAPK3, MAPK4, MAPK6, MAPK6-DT, MAPK8, MAPK8IP2, MAPK8IP3, MAPK9, MAPK9-DT, MAPKAP1, MAPKAPK3, MAPKAPK5, MAPKAPK5-AS1, MAPKBP1, MAPRE2, MAPRE3, MAPT,
MARCHF10, MARCHF2, MARCHF3, MARCHF6, MARCHF6-DT, MARCHF7, MARCHF8, MARCHF9, MARCKS, MARCKSL1, MARF1, MARK1, MARK2, MARK3, MARK4, MARS1, MARS2, MARVELD1, MASCRNA, MASP2, MAST1, MAST2, MAST3, MAST4, MASTL,
MAT2A, MAT2B, MATCAP1, MATCAP2, MATK, MATN3, MATR3, MAU2, MAVS, MAX, MAZ, MBD1, MBD2, MBD3, MBD3L1, MBD4, MBD5, MBD6, MBIP, MBLAC1, MBLAC2, MBNL1, MBNL3, MBOAT1, MBOAT2,
MBOAT7, MBTD1, MBTPS1, MBTPS2, MCAM, MCAT, MCCC1, MCCC2, MCEE, MCF2L, MCF2L2P1, MCFD2, MCIDAS, MCL1, MCM10, MCM2, MCM3AP, MCM3AP-AS1, MCM4, MCM5, MCM7, MCM8, MCM8-AS1, MCM9, MCMBP,
MCOLN1, MCPH1, MCPH1-DT, MCRIP1, MCRIP2, MCTS1, MCTS2, MCU, MCUB, MDC1, MDFI, MDGA1, MDH2, MDK, MDM2, MDM4, MDN1, MDP1, ME2, ME3, MEA1, MEAF6, MEAK7, MECP2, MECR,
MED10, MED12L, MED13, MED13L, MED14, MED15, MED16, MED20, MED22, MED23, MED24, MED25, MED29, MED30, MED31, MED4, MED7, MED8, MED9, MEF2A, MEF2D, MEGF11, MEGF6, MEGF8, MEGF9,
MEIG1, MEIOSIN, MEIS1, MEIS2, MEIS3, MELTF, MELTF-AS1, MEMO1, MEN1, MEPCE, MERTK, MESD, METAP1, METAP1D, Metazoa_SRP, METRN, METTL1, METTL13, METTL15, METTL16, METTL17, METTL18, METTL21A, METTL22, METTL23,
METTL25, METTL25B, METTL26, METTL2A, METTL2B, METTL3, METTL4, METTL5, METTL6, METTL8, METTL9, MEX3A, MEX3B, MEX3C, MFAP1, MFAP3, MFF, MFF-DT, MFGE8, MFN2, MFSD1, MFSD11, MFSD12, MFSD6, MFSD8,
MGA, MGAT1, MGAT4A, MGAT4B, MGAT5B, MGC16275, MGME1, MGRN1, MGST1, MGST2, MGST3, MHENCR, MIA2, MIA2-AS1, MIA3, MIAT, MIB1, MIB2, MICA, MICAL1, MICAL3, MICALL2, MICB, MICOS10-DT, MICOS13,
MICU1, MICU2, MICU3, MIDEAS, MIDN, MIEF1, MIEF2, MIEN1, MIER1, MIER2, MIF, MIF4GD, MIF4GD-DT, MIGA1, MIGA2, MIIP, MILIP, MIMS1, MIMT1, MINCR, MINDY1, MINK1, MINPP1, MIOS, MIOX
